# positive regulation of osteoblast proliferation

Organism: Bos taurus
Source: Gene Ontology annotations
Aspect: biological process
Evidence codes: IDA direct assay; IEA electronic annotation

Any process that activates or increases the rate or extent of osteoblast proliferation.

Genes annotated directly (2):
- HPSE (heparanase): involved in, IEA
- LTF (lactotransferrin): involved in, IDA PMID:15166119

Identifier: GO:0033690
Synonyms: up regulation of osteoblast proliferation; up-regulation of osteoblast proliferation; upregulation of osteoblast proliferation
Parent terms: is a positive regulation of cell population proliferation; is a regulation of osteoblast proliferation
Regulates: positively regulates osteoblast proliferation
